Organism: Homo sapiens
Source: ChEA3, ARCHS4 co-expression library
Content: the 300 genes whose expression follows the factor's most closely across public RNA-seq samples

Co-expressed genes (300):
GOLGA4, UACA, DST, ROCK2, TRIP11, DDR2, KTN1, GOLGB1, CSNK1A1, TMTC3, GOLIM4, SEC62, FAM114A1, ADAM20P3, CTSL3P, OR8D1, TRIM64EP, SLK, CALU, NEXN, SALL4P5, CALD1, KIF5B, EVI5, IL6ST,
RAI14, PPP1R12A, TGM6, CD59, RPL18, LIMA1, PALM2AKAP2, ATL3, SNTB2, GNG12, CDC42BPA, CAST, RPL29, FNDC3B, PPFIBP1, SEPTIN11, CRIM1, RNF167, SEC22B, TMEM263, CLIP1, TMOD3, BDP1, PROX1, CHD9,
RDX, ITGB1, NOP53, CAMSAP2, REEP3, PHACTR2, BMPR2, UBR3, CFL1, DSTN, PPP1CB, ZMAT3, FKBP9, RPS9, RPL10, FRMD6, ITPRIPL2, REV3L, CYBA, DCAF15, CLMP, TOR1AIP2, PRRX1, GNB2, PALLD,
DAB2, DNAJC3, DNAJC13, LPP, RPS2P5, ARHGAP5, RASSF8, FNIP1, CEP290, RAD50, ZEB2, RPL8, ROCK1, MTRNR2L12, TJP1, SF3A2, LCLAT1, LIMD2, RNF44, MACF1, TBL1XR1, BOD1L1, ASCC3, SAR1A, FER,
CSK, TEAD1, PKN1, FBN1, NCKAP1, GRK2, KIF13A, MYLK, PARVA, AKAP9, DLC1, SASH1, STAM2, TMEM33, PFN1, SNX32, LMAN1, GRK6, LAMA4, RASAL2, U2AF2, RPL28, SHKBP1, ARF5, CFL2,
MIER1, H3-3A, SLC25A6, USP53, KDELR3, ERBIN, FILIP1L, ITGAV, ALCAM, CAV1, RALY, TRABD, FLOT2, TRIM28, GPX8, LGALS1, EFHD2, LMO7, POMP, MED25, GPSM3, SYNC, SAR1B, ARRB2, XAB2,
MAZ, PPP6R1, PCM1, OAZ1, MAN1A2, SNRPA, TLE5, COPE, PTEN, ARSJ, PIK3C2A, KPNA4, PTPN14, SH3BP1, ABHD17A, ADAM9, PCMTD1, RAC2, RPL10A, ANAPC2, RPL18A, CORO1A, USP34, PTPRG, HECTD1,
CTTNBP2NL, POLRMTP1, PRMT1, CPNE8, EDEM3, TMTC1, BCAP29, SF1, SAMD4A, TPR, RPL7A, TULP4, THUMPD1, TAOK1, NELFB, FAU, PCBP1, SMARCB1, RAB11B, LIN7C, BPTF, MAP3K11, EIF3A, SKIC3, SEPTIN10,
SSR3, EHBP1, APH1A, EMD, HNRNPL, SETD7, TSPYL1, MYOF, GALNT5, TLK1, CCDC186, TAX1BP1, EIF5B, ZBTB38, RAVER1, VIM, RAB3B, NEMF, TMEM259, PKMP1, RGPD6, RIF1, ICAM3, RAB5C, ASAP1,
SGCD, ARHGAP45, RPS10, WDFY3, KMT2C, PALS1, ATP2B4, SF3B4, VPS13C, RPL30, MYO9A, ARHGEF12, BAG4, NRP1, RNF166, BSG, SYNJ2BP, ATP6V0C, SIPA1, RB1CC1, RRP15, ADAM10, SAA3P, MNAT1, GMFG,
EEF1G, OGFR, HLA-A, ERC1, AFF4, UBE4A, PIK3C2G, CALM2, RNF217, PPP4C, SH3D19, PITPNM1, PDS5B, CHMP1A, RAB21, SGTA, SNRPB, PRPF19, ZFX, EIF3G, HOOK3, RPL13A, INO80E, PBX2, EEF1D,
ARHGEF1, FAP, CAPZA1, UBA6, SNX13, ZNF37A, CSNK1D, OXR1, KIAA1217, PDE5A, FERMT2, BPNT2, ASPH, CLOCK, ATP5MC2, MAP2K2, RPS3, NBPF20, PTPA, ARHGAP4, R3HDM4, SRGAP2B, OR9I2P, TMC6, GMIP

Transcription factor: EEA1 (early endosome antigen 1)
